# Pulmonary Veno-Occlusive Disease (disorder)

Organism: Homo sapiens
Source: Enrichr library DisGeNET
Set type: genes associated with a disease
Resource: https://www.disgenet.org

Genes (9):
- SLC6A4 (solute carrier family 6 member 4)
- HTR2B (5-hydroxytryptamine receptor 2B)
- BMPR2 (bone morphogenetic protein receptor type 2)
- APLNR (apelin receptor)
- ERG (ETS transcription factor ERG)
- EIF2AK4 (eukaryotic translation initiation factor 2 alpha kinase 4)
- ACVRL1 (activin A receptor like type 1)
- ENG (endoglin)
- KCNK3 (potassium two pore domain channel subfamily K member 3)
